SLAMF1
Homo sapiens, miEAA, miRTarBase mature

microRNAs (20):
- hsa-miR-4778-3p
- hsa-miR-412-3p
- hsa-miR-496
- hsa-miR-2682-3p
- hsa-miR-6781-3p
- hsa-miR-3921
- hsa-miR-6754-3p
- hsa-miR-3121-5p
- hsa-miR-6802-3p
- hsa-miR-6819-3p
- hsa-miR-6837-3p
- hsa-miR-6865-3p
- hsa-miR-194-5p
- hsa-miR-877-3p
- hsa-miR-4448
- hsa-miR-6877-3p
- hsa-miR-4682
- hsa-miR-3620-3p
- hsa-miR-26b-5p
- hsa-miR-4653-5p
